Organism: Homo sapiens
Source: Enrichr library DisGeNET
Set type: genes associated with a disease
Resource: https://www.disgenet.org

Genes (18):
F12, A2M, PROC, PROS1, FCGR2C, LPA, CBS, PLAU, JAK2, F5, MERTK, F7, PIGA, GAS6, MMACHC, ENTPD1, PLAT, F2

Set: Thromboembolism
